Set: superior periolivary nucleus
Species: Mus musculus (genes given as human orthologs)
Database: Harmonizome dataset Allen Brain Atlas Adult Mouse Brain Tissue Gene Expression Profiles
Set type: tissue
Association: gene-tissue associations by differential expression of gene across tissues
Measurement: gene expression by in situ hybridization

High expression (1323):
MLANA SPACA7 ALKBH4 OR11H6 ITGA1 PNKP AKNA ATP8B1 NSUN3 ZCWPW2 C3orf38 INSC IL36A FES SPATA16 PRSS37 UBR1 HSD3B2 DHDH SAMD3 POPDC3 TPD52L3 B3GNT7 UGGT1 SLC7A2
MBD3L1 FLNC P2RY2 GTF3C5 EI24 ABCD1 SOWAHD USP37 ICAM4 MVK DDRGK1 NUDT7 KCTD15 SGCA TMED1 SYT15 SMIM8 MRPL12 DIAPH3 OR4C45 TNNI1 PRAP1 ARHGEF18 MED20 BTBD1
RGL2 HMOX1 ERICH1 PPP1R3G RBM46 WDR76 GET3 LRAT IRAK3 ARHGAP24 COL14A1 ZNF48 HOXB9 XKR9 ADAM9 TLCD2 C1QL4 OR13C8 GLI3 HLA-A CDV3 BRIX1 FKBP11 MVB12B PFKFB2
OAS1 PWWP2B KATNIP PAPPA PTCD2 UGCG GLRA4 OCM MTO1 GSTM3 CLPB ITGA3 XKR6 PAFAH1B1 ZNF296 LYSMD1 TPGS1 SPMIP9 SURF6 FAM89B IL18RAP TTN IL33R TSKS POMT1
MRPS35 SIAE DIS3 SAMD11 ZSCAN21 CTDSPL EID3 TATDN1 VAC14 ORC5 LGSN DHRS3 HSPB2 NME6 B3GALT4 UPK3BL1 RANGAP1 CDCP2 NDUFB4 ANO4 STC1 RAB3IL1 GOLIM4 KLB NUBP1
ITSN2 ITGB4 PPL RETREG1 SIAH3 PRMT2IP TARS1 ALLC CISD2 VWA8 GTF2F2 EIF6 HUNK GSDME KLHL24 NFATC2 HOXD9 PGR CCDC22 TRIM42 NCOA2 MRPS21 SMURF1 PTK6 RFC1
KRT25 TMIGD1 TNFSF14 H1-3 AGMAT WWC2 TOPBP1 RUBCN GMNN SPSB2 LOC390937 DNAJC15 VAV1 TRAF1 PRMT3 SEC31A COL13A1 NOP9 RFK SUFU ZNF251 SNX8 TMEM219 SYNCRIP HFE
GALR2 ICAM1 NUP210L KLHL15 MAPRE1 RNF151 PARP3 VTA1 SLC7A10 ASB13 EDF1 CTXN2 DBP NHLH1 CMC2 BANK1 TMPRSS5 DHX34 ZNF511 PRR14L SLAMF7 MIEN1 CD79B SPTY2D1 ARRDC3
LETMD1 SLBP OMA1 NPAS3 POU2AF2 MT-ND3 ITPRIPL1 MOGS FARSA CMAS RWDD4 ZCCHC2 NGDN ACSS2 SLC51A MME LZTS2 TOB2 ADGRG7 BICDL1 GLB1L TRMT5 FAM149B1 EHMT2 ZNF750
NDUFAB1 TMPRSS3 QKI LOC100130301 N4BP2 EXOSC2 DUS1L BTK YIF1B TMEM143 DDIT4L CCL21 MFSD6L EMILIN2 IGF2BP3 TASP1 SUPV3L1 GSDMD WDR5B GPHN ECSIT CCDC198 ZFP91 STAT1 SBNO2
MAP3K13 STYXL1 IL17RB PRELID3B MAPK6 RABEPK VCPKMT EPHB2 TPGS2 UCKL1 ARRDC5 HDDC2 RGS6 CCDC8 PPA1 LUC7L DEFB116 RTBDN BCL7B GSTM4 CALCB AGPS SLAIN1 TREM2 FAT1
ATP1A2 TRAIP PPP4R1 CLDN18 AGAP1 PROSER1 NDUFS3 KRT13 ZSCAN22 GHITM PDGFB NMUR2 ALKBH6 SLC18A1 TAS2R60 PPP1R14A NEUROG1 RAB7B CKM CEP63 ASTE1 MMP13 CLEC4A BFAR ANKRD49
SGPL1 DTD2 ANAPC13 TMEM207 WDFY1 CCDC126 ADAMTSL5 LSM3 DPYS ASB9 CYB5D1 BHLHA9 DPAGT1 SLC45A3 NRG4 LBH NDUFB9 STARD9 MUC6 FGF9 SPDYA PHLDA2 DIABLO RELB HIP1
KAT2B MTRES1 TSC2 SLC16A10 GPR75 TFB1M WDR46 ADAMTSL3 G0S2 NRAP EVI2A AKAP10 NUDT12 CEP41 HCN1 MAP7 STK32A MRPS22 CDX4 FANCD2 CBR1 PLAAT3 P2RX5 BCL2 DLGAP5
RCAN2 PAQR4 DDIAS OR52B4 SMAD7 COL9A1 PLET1 ACBD3 SARM1 CFAP221 NOL12 HSD17B2 C8orf33 ARHGAP35 DNAJC18 KGD4 RPA2 NDUFS6 SPR TMEM150B LMO1 NAPRT MRS2 DDA1 TPRG1
BORA GCGR ADAMTS4 SCYL1 UFSP2 ZFP1 MPV17L2 UNG EIF2AK3 RCBTB2 ZNF2 CYP2U1 PRRG2 CBX3 ZNF790 CCL28 CCP110 SEZ6L2 GPN3 ARHGAP23 ELOVL5 CMTM3 CASKIN2 PIGH ENOX2
GNGT2 TBC1D2 PLCE1 TRAK1 LENG1 KCNA1 TINAG FCER2 MECOM ARMH3 FZD9 BUD23 GPC2 TMEM125 CCDC137 NAT1 TMEM184B MZT2A UBE2M NEK5 P2RX3 NUAK1 ERP27 MS4A5 SLC28A2
MRPL39 TAOK3 SMG9 MFAP5 MROH9 GPR108 BSG SEC11C STK24 ITPK1 PGLYRP2 NXNL2 CDHR3 CTSB ACBD5 ZC2HC1A LRP3 PRUNE2 TSC22D4 EFEMP2 ZNF605 RNASEH2A PCYT2 NTMT1 PNPLA2
SCP2 VSIG1 NSUN2 LCP1 ADAT2 LRSAM1 CPNE1 UGT1A6 BPIFB6 MPND ARHGAP22 SYK FASTK BAIAP2L1 MAP1B SLC6A9 AVPI1 GPT FLT3 METAP1 RHOG LGALS1 BTF3L4 CASP14 SP7
STAMBPL1 OLFML2B EMC6 COL4A4 TMEM50B TOP1MT YWHAQ MED31 EIF5B IP6K3 APOBEC2 BLMH NOD1 THOP1 BCHE CR2 TCHP SHROOM1 CCT6A AEN TMEM242 TMEM140 LYPLA1 CUL4A IKBKB
MMP11 ANKRD11 COX10 INTS2 P3H4 DSC1 PFN3 S100A1 IL1RN CD2BP2 MSANTD3 GCNT1 ACOXL SLC18A3 B3GNT4 LAP3 KCNH2 KDELR2 FBP1 AGR2 PRKCI CD302 STIM1 SPACA3 DOK2
CCDC81 KIFC1 SPATA21 PTGES3 SLC25A12 KRT7 NUDT1 ALKBH5 MAP1A CUEDC2 RPL37 ZNF775 OAZ2 NTF4 BCKDK CCDC85B RALGAPA2 NUP42 SPTLC1 SNRPB2 IL2RA DLAT SLC9A8 ZC2HC1C TRDN
TYW1 LYNX1 CPT1B LAMA3 ADGRG2 PROKR2 SLC61A1 TK1 GLIS1 DNPEP HSD17B13 TAP1 SHISAL2B MCUB PLIN3 UBR7 TMUB1 TRIM39 STMN3 CDX2 SMIM12 ASIC5 CCDC186 CD93 PELO
NFKBIE GCLC RSPH3 LAMP5 GJA3 EIF3B NDC80 CREB3L1 CD4 PIK3C2B THUMPD1 DEPP1 LRRC26 TJAP1 ADRA2B ZFP90 YTHDF2 AP4B1 ASPHD2 WNT8B CPLX4 EXO5 CYP1A2 KTI12 AFM
EFNA4 ZFAND5 WDR18 CLTA PTAFR OCEL1 PDCD11 BBLN BCAS3 UNKL ARL14EPL PHF1 ZDHHC9 TMEM38B ATG9A CACNA2D4 ERBB2 TIRAP SACK1B RBPMS TSLIG3C FAABTP CDC73 FRYL SLC27A4
COQ10B KDM3B CDK15 MANBAL MED18 TNFRSF17 TNNT2 RIOX1 ANKRD33 SMPX SNX20 TMEM53 ARMCX2 ISG20 NSUN5 ANKH NUAK2 USP6NL IL10RA VARS1 LMAN2 PFDN1 SOCS5 RND3 FABP6
GSTA3 PACS2 SLC2A5 TGM1 GBA2 SERPIND1 COX15 TRIM37 FAM199X BBS2 DHRS1 KCNAB3 GALK1 S100B ZBED3 APLF CREB3L3 BMP6 SART3 MOSPD1 ISG15 AXIN1 CYP51A1 ADH7 COPS7B
GOLT1A CHCT1 ADAT1 ATP5PF ACSL6 TAFA4 LCOR FCN1 MMP1 TREX2 XIRP2 IGSF3 ADGRF4 CPSF2 BHMT2 FBXO2 THEM5 TIGD3 SLC11A2 LPP SLC7A6 OR51I1 SCRT1 FN3K TICRR
GPX6 OMD CERS6 CPN2 DNAJC24 AGAP3 CASR ATG7 NHSL1 NFASC TRIM54 DNAH8 RNF181 PUM1 CRYGD ZMAT5 MAFB VWA1 PWWP3B TTLL9 PVALB ENDOD1 INHBB STK11IP SORT1
SOX10 PIGO CYP24A1 FRMD4B ZC3HAV1L RAB13 PAFAH2 KPNA7 CCS ARID5B ZC3H11D UGT1A3 GRIN3B ATP2A2 PPIH PMP22 NT5DC2 MTIF3 TIMM10 BCS1L PRAM1 STAB1 RPP30 RNF13 SERINC5
MGARP SLC51B TREX1 ABHD11 ELMOD1 CHMP3 LITAF PACSIN2 UBE2F POLE3 PARD3B SMYD1 SSR2 NAB2 NDRG1 ENTPD7 TATDN2 NCAPD2 SLC4A2 GNA14 CASP8 ERCC5 ATP1B3 ADORA3 CHCHD2
PEX11G BHLHA15 MTRR ETFRF1 CLN3 UTF1 ACTA2 TIPIN STX6 STMN4 TRARG1 MTF1 GOLT1B RGS13 MUC13 USP25 KASH5 RBCK1 SLC7A5 SHH OPA3 COG6 FBXL4 VEZF1 GRK4
LSM2 ENKD1 LRBA TM4SF4 ENTPD3 ZNHIT1 RBM17 SLC1A7 C1QTNF5 GPR84 PLBD1 ODF4 ABCC12 DVL2 PELI3 MCM5 TRIP4 SAMHD1 ATP7B CREM PAIP2B CCDC77 TRABD GLTP PRSS23
HHAT INSL5 CCR6 NCS1 LOC81691 SPP1 MYL6B GABARAP DCDC2 LACTB SCAMP3 ACE2 UFC1 TMEM231 MYO1G RAB22A UBQLN1 PLCH2 PPM1K ZNF627 BPGM NDE1 PPIG TNFRSF21 TGFB3
WNT10B RXRB ATOX1 REEP4 BFSP2 TNK1 NLRP10 ALS2CL ENO3 SLC2A4 METRNL DHRS11 CYP27A1 FOXD2 SH3BP1 OTOS FHL5 IZUMO1 TBX6 GTF2A1L ANK1 DLX1 DSCC1 DNAI7 RPAP1
PPP4C BCL2L13 LAMTOR1 MS4A7 RIPPLY2 SPTLC3 PFN2 TSLIG3A TCIM PCYOX1L CFAP107 SMAD6 RIMS1 PICALM TRMT10C EML4 HNMT BEND5 CDKN2D FCHSD2 CD48 FTSJ1 SURF2 RAB31 LRRC27
FLT4 TARS2 SLC16A3 CYB561A3 S100A14 MACROD1 CYP4A11 TLN2 CRYGN MCAM COLEC10 NUTF2 TFPI2 SERPINB1 MAFG RPUSD1 RABGEF1 TRAF3 USP54 RETSAT CCRL2 TMEM174 RWDD2B NEFL NFX1
PSAPL1 SUGT1 TIMM50 PEX6 ABCA12 THAP1 CWF19L2 KLHL27 ADIPOR1 UBE2V1 CAVIN2 EBP LGI2 INTS1 PFAS SIAH2 CA1 NEIL2 EMCN KATNBL1 FGFR4 ECI1 NIPBL STAT3 STAP1
LAIR1 MRPS5 EMILIN3 FANCE PLLP GLE1 MAP3K11 IFT172 EAF2 IMMP2L FPGS CSRNP1 TMEM218 SLC30A4 MYC ABO TRIM68 ITPRIP RAB30 HACD4 CAVIN1 EDA2R BPIFB1 HMOX2 EXOC2
BTN1A1 SLC30A1 GPAA1 ZZZ3 USP21 PTPMT1 TMEM147 GDF7 MRPS18B MARCHF2 PPARGC1B HES6 CCL22 SIGMAR1 TRIM26 SSUH2 ASGR2 MED13L RGS19 AZGP1 ESRP1 RAB8A AKR1E2 CGNL1 RSBN1L
TMEM37 ARFGEF1 ITIH5 CA2 NDUFAF7 EIF4E2 WSCD1 MAP2K3 METAP1D APOE EVA1A SNX27 SLC9D1 MPST COQ7 PALB2 FZD1 SLC2A1 PTGR1 TRMT44 KIF12 FBXO44 TCF7L1 CMTM4 UFD1
DNAJC21 CAV1 CRYBB3 LRCH4 KCNMB1 EYA3 SF3A1 FASTKD1 FLYWCH1 SOX15 LHX2 GTF2B NDUFAF1 PGAP6 ADRA2A PLA2G2C STARD6 DBT TNFRSF14 APOBEC4 MS4A2 COPS7A RASSF2 PKN2 FLYWCH2
A3GALT2 VPS13C TMEM170A CMTM5 RGS10 MELTF TRNP1 IZUMO3 BAMBI YEATS2 MARCHF10 IARS2 RPS6KB1 EIF2B4 TRIM2 SUN3 SLC10A3 SUDS3 HTRA1 GRP OR1I1 VPS53 CACNG5 EXOSC3 CC2D1B
HOXC10 PRPF8 LAMC3 VMO1 MNS1 PROP1 GYS1 GFI1B EHD1 IWS1 PIGG LRRC14 FGFBP3 STK38L EDN3 LCK CERK ZFP36L2 SPATA19 SCNN1G GHRL VANGL2 ACTG2 ACCS C3orf62
PRRG4 VILL IL17A NMUR1 MRPL51 SNX14 RPL12 TMEM86B ADCY7 CDK2AP1 PSTPIP1 MRPL58 NUP214 SNU13 CD209 CD200R1 ZBTB18 HOMER3 ATXN7L2 OR2T8 DBX1 RNF168 ATP5MJ TSFM OGFOD3
THOC3 COMMD5 GPR180 TUBB4A EPC2 FBRS TMA16 DAAM2 GSN CUL5 PI4K2A CYP1B1 WDR41 GPR176 CELA1 ASPNAT TALDO1 AKAP14 RUNDC1 MBP BZW2 PRDX1 CHPF2 FA2H ANGEL2
NDUFB10 NBR1 ITSN1 CAPN2 GNAT1 ADM DAZAP2 WHRN FBXO31 ATP5PO N4BP3 BCL9L PKHD1L1 TBC1D31 HAUS1 PTGDS GZMH ILKAP SLC38A2 JUN LIFR LSM4 TRIB3 IGSF6 HCN2
DDX28 DOCK6 GLO1 KDM2B PGAM5 ITGB7 C1orf35 S100A16 SRPRA DLX3 DOCK9 TAF13 PABPC4 PDE6B RHEBL1 PFDN2 DARS1 QDPR EPM2A SYNJ2 FGFR1 SLC33A1 MLXIPL ACER2 CALML5
VIPAS39 RPS13 NCK1 ADAM19 BBS7 SLC25A42 HMBOX1 RAF1 RAB2B UBLCP1 ZGRF1 UAP1 ABHD3 NLRP3 FSTL1 RIN2 GPR143 FGF18 MCPH1 RNF135 LATS1 WNT2B SFRP2 SLC33A2 ATP6V1F
GJD2 TRMT11 ATP2A3 KDF1 VEGFB TEPSIN WEE2 DNAJB8 THRSP KPNA2 ZUP1 KHK ARHGAP21 LRRN4 GOT1 GTF2A2 ENTPD2 NUDT9 EHD4 CXXC5 THAP2 AQP9 MCCC2 ADAMTS1 VPS37C
TFPI RALB NOL3 TMEM80 OR4E2 NHP2 TP53BP2 NAA10 TMEM26 SPRYD7 ACTB ESPL1 DOCK8 LBR SLC26A6 MS4A6A TXNDC9 AP5Z1 RASGRP4 MRPS12 HDAC1 GDAP2 TRIM21 PRKAB1 PIAS4
AGPAT5 LAMTOR4 NEFH CSNK2B APBB1 EIF4G2 MTAP WDR31 PIGQ NDUFB8 HOXC13 TSPAN9 NFIL3 RABEP2 MYL6 WDR27 MFAP3L PLIN4 NRBP1 KRCC1 ADPRH TRIM55 PTGDR2 CHRNA7 MAPKAP1
GLUL THBD WDR72 HES7 PTDSS2 BRMS1L CIAO1 FARS2 LRRC72 TSPO AOC2 XPO7 TMEM234 KLC1 LAYN PCOLCE2 MOB1B SYPL1 PNPLA5 AOAH CRIPTO COXFA4 ATP6V1E1

Low expression (294):
ZFP41, MAP3K10, CLCN1, ZNF280B, UNC5C, CSNK2A2, C1QB, NHLRC2, COLGALT1, GLCE, DERL3, SHOX2, CCDC138, PDZRN3, ZNF668, OR6A2, MPPED2, FAP, GPR20, SPMAP2L, KDM2A, FOXF2, DESI2, CTSG, ZNF865,
ZMYM4, SLC7A1, GTPBP1, KCTD14, PDCD4, GIPR, TRAPPC11, SSNA1, CYYR1, PPP1R11, ALG3, RCVRN, CCDC90B, DCLRE1A, PRPF38B, SNX33, NR2C2, GANAB, SEPTIN12, NT5C2, FAM53C, AP3M2, BRD2, DDX6, MPDZ,
ADAMTSL1, IER3IP1, KMT5B, RTCB, DBX2, EPHA3, HDAC4, RB1, PCMTD2, SAFB, ETV5, UBA2, SS18, SLC25A38, GARIN1B, TMEM67, PRDM14, RIBC2, IL5, DDX19A, DDOST, KAT2A, CATSPERD, SOCS2, BPNT2,
THEMIS, SPHK2, KCTD20, RACK1, PTPN5, PDE5A, CNPY1, SEC16A, KLHL42, FBXL19, HENMT1, LURAP1, SMAD2, KYNU, WSB2, CTH, TVP23B, ADAM18, PCDHGA3, NCOA3, IL5RA, NALCN, JAG1, PBX2, NLGN3,
NT5M, SP2, PCK1, SRSF6, VHL, SUCO, LRWD1, LARGE2, RILPL2, SH2D7, LOC102288414, QSOX2, DNM1, SMURF2, NRARP, TCFL5, CLK4, TIMP2, DLG3, SCIN, FAM124A, PCDHGA5, SAR1A, STX17, SEMA3G,
SLCO2A1, ZNF551, GLG1, TLE6, H2AZ2, SLC52A2, RNF215, KDM6A, ZNF799, RNF114, YIPF3, VPS13B, PCDHGA7, USP29, CDH15, SLC2A13, METTL8, URM1, KPRP, TMEM52, CTSW, ZBTB35, EFTUD2, AJAP1, UCHL5,
STOX2, RAB33A, EIF5A, COG3, DXO, VPS33A, MEA1, ZNF641, SREK1, WDR44, KCTD12, LMBRD2, AGK, SMAGP, RNF24, ARHGEF25, MYOD1, SPMAP1, SRI, SLC6A19, HNRNPH3, SLC1A6, ZIC2, HYOU1, TOLLIP,
SENP2, ZNF597, RER1, MIB1, GPR15, ANKRD60, WIPF2, ESR2, ANKRD34A, DRAP1, PRSS57, HNRNPC, CCBE1, SPNS3, PATE2, AMDHD1, SYT1, GASK1B, ARSB, ALPK3, CLP1, ANKRD52, RGS12, NOAZFP, MTRF1L,
ERO1A, BRDT, SNAI1, NUP155, NEDD8, SPATA20, COQ9, TTYH3, ACAP3, GBP5, SETX, GALNT15, RPRM, ZNF786, MIXL1, RAI1, EIF3L, CHCHD4, METTL13, TLNRD1, C8orf76, PPRC1, OR4D6, DCDC1, SIPA1L1,
CASP7, OSR2, SYCP1, RS1, CCDC59, IL1RAPL2, MTCH1, ECRG4, PPT1, TRAM1L1, TM2D2, KLF6, OR2V2, KRTAP15-1, SNX15, C6orf15, ZMYND8, KLHL41, GTF2F1, LINGO2, SETDB1, ACVR1B, ZNF142, PRKG1, AHCTF1,
H2AC15, CTSF, TRAT1, ARHGAP32, CYLD, ZNF697, SRSF2, HPS1, AQP3, TAF6, PNMA2, ANKS1B, USP34, DAXX, RHBDL1, RGS8, ETF1, OTOF, CEBPD, MDGA1, RALGAPB, ITCH, ARMC10, SPG21, ARGLU1,
QPCTL, FUCA1, ZKSCAN1, RETREG2, C11orf91, BAHCC1, NDST1, ABL2, CCK, HEG1, VGLL3, RARG, ZFP36L1, FIRRM, BARHL2, POLDIP2, GBE1, ZSCAN26, SSR4
